Cell type: Hepatocyte, Fetal liver
Species: Mus musculus
Database: CellMarker 2.0
Cell Ontology: CL:0000182
Papers: Comparative analysis of cell lineage differentiation during hepatogenesis in humans and mice at the single-cell transcriptome level. Cell research 2020 (PMID 32690901)
Tissue: Fetal liver
Condition: normal

Marker genes (6):
- Afp (alpha fetoprotein): experiment (PMID 32690901)
- Gjb1 (gap junction protein, beta 1): experiment (PMID 32690901)
- Hnf4a (hepatic nuclear factor 4, alpha): experiment (PMID 32690901)
- Fxyd1 (FXYD domain-containing ion transport regulator 1): experiment (PMID 32690901)
- Dlk1 (delta like non-canonical Notch ligand 1): experiment (PMID 32690901)
- Anpep (alanyl aminopeptidase, membrane): experiment (PMID 32690901)
